Gene list: Ganglioside GD2 (d18:1/9Z-18:1)
Species: Homo sapiens
Database: Harmonizome dataset HMDB Metabolites of Enzymes
Link: http://www.hmdb.ca/metabolites/HMDB04924
Set type: metabolite
Association: protein-metabolite associations by manual literature curation
Measurement: association by literature curation

Genes (39):
- CD1D (CD1d molecule)
- PIGM (phosphatidylinositol glycan anchor biosynthesis class M)
- PIGV (phosphatidylinositol glycan anchor biosynthesis class V)
- PIGY (phosphatidylinositol glycan anchor biosynthesis class Y)
- LBP (lipopolysaccharide binding protein)
- GPAA1 (glycosylphosphatidylinositol anchor attachment 1)
- PLEKHA8P1 (pleckstrin homology domain containing A8 pseudogene 1)
- GBGT1 (globoside alpha-1,3-N-acetylgalactosaminyltransferase 1 (FORS blood group))
- NPC2 (NPC intracellular cholesterol transporter 2)
- PIGW (phosphatidylinositol glycan anchor biosynthesis class W)
- GLTPD2 (glycolipid transfer protein domain containing 2)
- CD1B (CD1b molecule)
- GBA2 (glucosylceramidase beta 2)
- PIGS (phosphatidylinositol glycan anchor biosynthesis class S)
- PIGX (phosphatidylinositol glycan anchor biosynthesis class X)
- B3GALT5 (beta-1,3-galactosyltransferase 5)
- PIGL (phosphatidylinositol glycan anchor biosynthesis class L)
- PIGH (phosphatidylinositol glycan anchor biosynthesis class H)
- B3GNT5 (UDP-GlcNAc:betaGal beta-1,3-N-acetylglucosaminyltransferase 5)
- PIGN (phosphatidylinositol glycan anchor biosynthesis class N)
- PIGZ (phosphatidylinositol glycan anchor biosynthesis class Z (Gwada blood group))
- PIGU (phosphatidylinositol glycan anchor biosynthesis class U)
- CD1A (CD1a molecule)
- PIGT (phosphatidylinositol glycan anchor biosynthesis class T)
- PIGP (phosphatidylinositol glycan anchor biosynthesis class P)
- CD1E (CD1e molecule)
- GLTP (glycolipid transfer protein)
- PIGF (phosphatidylinositol glycan anchor biosynthesis class F)
- CD1C (CD1c molecule)
- PIGB (phosphatidylinositol glycan anchor biosynthesis class B)
- PIGC (phosphatidylinositol glycan anchor biosynthesis class C)
- PIGK (phosphatidylinositol glycan anchor biosynthesis class K)
- GM2A (ganglioside GM2 activator)
- PIGQ (phosphatidylinositol glycan anchor biosynthesis class Q)
- PIGA (phosphatidylinositol glycan anchor biosynthesis class A)
- PIGG (phosphatidylinositol glycan anchor biosynthesis class G (EMM blood group))
- CPTP (ceramide-1-phosphate transfer protein)
- PLEKHA8 (pleckstrin homology domain containing A8)
- PIGO (phosphatidylinositol glycan anchor biosynthesis class O)
